Organism: Homo sapiens
Source: GenCC gene-disease validity submissions

Genes (1):
- TRPM7 (transient receptor potential cation channel subfamily M member 7): limited (unknown, Labcorp Genetics (formerly Invitae)) PMID:16051700 PMID:30090657; limited (autosomal dominant, PanelApp Australia) PMID:29874177 PMID:31423533

Disease: amyotrophic lateral sclerosis-parkinsonism-dementia complex
Identifier: MONDO:0007104
